gga-miR-1696
Gallus gallus, miRDB v6.0

Method: targets predicted by MirTarget, scored from 50 to 100; a score above 80 is most likely real

Predicted targets, score 80 to 90 (74):
ADAMTS5, ADPGK, ADRA1A, ADSS1, ANTXR1, ARSJ, BST1, CELF4, CFAP221, CHRDL1, CMC4, CNKSR2, CNP, DAB2IP, DEGS1, DENND4A, EPC1, ERGIC2, GGCT, GHRHR, GLP2R, GNPDA2, GPR135, GPR137B, GPR19,
GRIK3, HEY2, HHEX, IDS, IFNGR2, IRS2, JARID2, KCNA6, KRT80, LOC421965, LZTS1, MMRN1, MOB3B, MTX3, NEK9, NFATC2, PCNX2, PDE10A, PDK3, PLAGL2, PLEKHD1, PTGS1, PUS1, RBM27, RUNX1T1,
SCAMP1, SDR42E1, SIPA1L2, SKI, SLC24A3, SLC38A2, SLC38A9, SLITRK6, SMARCE1, SNF8, SSR1, SUCLG1, TGFBR2L, TM9SF3, TMCC3, TRABD2B, TSHZ2, TTC39A, UBLCP1, UHRF2, VCAM1, XKR6, ZCCHC2, ZFHX4

Predicted targets, score 90 to 100 (27):
- ADCY1 (adenylate cyclase 1)
- BAIAP2L1 (BAI1 associated protein 2 like 1)
- BCO2 (beta-carotene oxygenase 2)
- CAPN3 (calpain 3)
- CATSPER4 (cation channel sperm associated 4)
- CCDC173 (coiled-coil domain containing 173)
- CKS2 (CDC28 protein kinase regulatory subunit 2)
- DAO (D-amino acid oxidase)
- FAN1 (FANCD2/FANCI-associated nuclease 1)
- GSPT2 (G1 to S phase transition 2)
- GUCY1A2 (guanylate cyclase 1 soluble subunit alpha 2)
- HECW2 (HECT, C2 and WW domain containing E3 ubiquitin protein ligase 2)
- HOMER1 (homer scaffolding protein 1)
- IQSEC1 (IQ motif and Sec7 domain 1)
- JAG1 (jagged canonical Notch ligand 1)
- KLF12 (Kruppel-like factor 12)
- LOC426615 (mesoderm induction early response protein 3-like)
- LSAMP (limbic system-associated membrane protein)
- LYPD6 (LY6/PLAUR domain containing 6)
- MMP27 (matrix metallopeptidase 1)
- MYO3B (myosin IIIB)
- RAD51B (RAD51 paralog B)
- RASD2 (RASD family member 2)
- SLC9A8 (solute carrier family 9 member A8)
- SYT9 (synaptotagmin IX)
- UNC5D (unc-5 netrin receptor D)
- XYLT1 (xylosyltransferase 1)

Transcript models since retired from RefSeq, score 80 or more (67):
XM_004947994, XM_004947259, XM_015297491, XM_015297488, XM_015277315, XM_414167, XM_004940143, XM_418290, XM_015282883, XM_015281573, XM_015296458, XM_015277316, XM_015287696, XM_015291402, XM_422361, XM_015293581, XM_015282887, XM_015282885, XM_015289871, XM_417506, XM_015282891, XM_015290847, XM_015289870, XM_015289678, XM_015277314,
XM_015289679, XM_015282892, XM_015290848, XM_015272648, XM_015289677, XM_417326, XM_015293332, XM_015282884, XM_015289489, XM_015282881, XM_015284397, XM_415322, XM_015284398, XM_015276601, XM_015290852, XM_004949588, XM_015292248, XM_015282888, XM_015280718, XM_015275707, XM_015290853, XM_004939175, XM_015282890, XM_015290845, XM_015284057,
XM_421181, XM_015282889, XM_015274672, XM_015282886, XM_004939911, XM_015284052, XM_015287588, XM_004939910, XM_015300937, XM_015282882, XM_015287076, XM_015284396, XM_015287075, XM_015284394, XM_015277946, XM_015277572, XM_015291732
